Parkinson's disease 8
Homo sapiens, Alliance of Genome Resources disease annotations

A late onset Parkinson's disease that has material basis in heterozygous mutation in the LRRK2 gene, which encodes leucine rich repeat kinase 2 (dardarin), on chromosome 12q12.

Identifier: DOID:0060371
Synonyms: autosomal dominant Parkinson's disease 8; autosomal dominant Parkinson disease 8; LRRK2-RELATED CONDITION; PARK8; Parkinson disease 8
Parent terms: is a autosomal dominant disease; is a late onset Parkinson's disease
Evidence codes: IAGP association of genotype and phenotype; IEA electronic annotation

Associated genes (2):
- LRRK1 (leucine rich repeat kinase 1): implicated via orthology, IEA based on Lrrk (Dme)
- LRRK2 (leucine rich repeat kinase 2): implicated, IAGP PMID:21796139; IAGP | implicated via orthology, IEA based on Lrrk2 (Mmu)
